Gene list: cellular leiomyoma
Species: Homo sapiens
Database: Harmonizome dataset DISEASES Text-mining Gene-Disease Association Evidence Scores
Set type: disease
Association: gene-disease associations from automated text-mining of biomedical literature
Measurement: association by text-mining

Genes (29):
CALD1 IFITM1 JAZF1 ESR1 PGR MED12 SUZ12 PCNA RCC1 SEM1 GNRH1 CD34 CCL11 MYH11 CSH1 WT1 CSH2 CCR3 TP53 DNM2 CMA1 PDGFRB CCL5 CCL2 PDGFRA
CALM3 CALM2 CALM1 TGFB1
